Organism: Mus musculus
Source: MSigDB 2026.2.Mm, Mammalian Phenotype Ontology

Members (21):
Alx1, Bmper, Chrd, Dlx5, Dlx6, Ece1, Ednra, Fgfr1, Foxc2, Foxi3, Gas1, Hmx1, Hoxa2, Mn1, Pou3f3, Prrx1, Rara, Rspo2, Scube1, Six1, Twist1

Set: MP_ABNORMAL_TEMPORAL_BONE_SQUAMOUS_PART_MORPHOLOGY
any structural anomaly of the anterosuperior portion of the temporal bone that is thin, scale-like, and translucent and forms part of the lateral wall of the cranial vault
Exact source: MP:0004423
